16919171-Table3
Homo sapiens, Harmonizome dataset GeneSigDB Published Gene Signatures

Study: PMID:16919171
Link: http://genesigdb.org/genesigdb/signaturedetail.jsp?signatureId=16919171-Table3
Set type: PubMedID
Association: gene-PubMedID associations by PubMedID of publication reporting gene signature
Measurement: association by data aggregation

Genes (42):
AURKA BUB1 BUB1B BUB3 CCNA2 CCNB1 CCNB2 CDC20 CDC25A CDC25B CDK1 CKS1B CKS2 CSE1L ENC1 FOXM1 INSIG1 IPO5 KIF4A KPNA2 MAD2L1 MCM2 MCM3 MCM4 MCM6
MCM7 MYC NCAPD2 NCAPG NEK2 NUP155 NUP42 NUP62 NUTF2 RANBP1 SKP2 SLCO4A1 SMC4 SOX9 SRPK1 TOP2A TTK
